Cell type: Schwann cell, Skin, Malignant peripheral nerve sheath tumor
Species: Mus musculus
Database: CellMarker 2.0
Cell Ontology: CL:0002573
Papers: Stem-like cells drive NF1-associated MPNST functional heterogeneity and tumor progression. Cell stem cell 2021 (PMID 34010628)
Tissue: Skin
Condition: Malignant peripheral nerve sheath tumor

Marker genes (2):
- S100b (S100 protein, beta polypeptide, neural): experiment (PMID 34010628)
- Gap43 (growth associated protein 43): experiment (PMID 34010628)
